# HP_ABNORMAL_TRANSITION_FROM_WAKEFULNESS_TO_SLEEP

Organism: Homo sapiens
Source: MSigDB 2026.2.Hs, Human Phenotype Ontology

Abnormal transition from wakefulness to sleep. Abnormal transition of consciousness from wakefulness to sleep. [PMID:36515157]

Members (8):
- MOG (myelin oligodendrocyte glycoprotein)
- HLA-DRB1 (major histocompatibility complex, class II, DR beta 1)
- HCRT (hypocretin neuropeptide precursor)
- TNFSF4 (TNF superfamily member 4)
- CTSH (cathepsin H)
- HLA-DQB1 (major histocompatibility complex, class II, DQ beta 1)
- P2RY11 (purinergic receptor P2Y11)
- ZNF365 (zinc finger protein 365)

Exact source: HP:5200297
